Gene list: GOBP_REGULATION_OF_SCF_DEPENDENT_PROTEASOMAL_UBIQUITIN_DEPENDENT_PROTEIN_CATABOLIC_PROCESS
Species: Homo sapiens
Database: MSigDB 2026.2.Hs, GO biological process
Description: regulation of SCF-dependent proteasomal ubiquitin-dependent protein catabolic process
Exact source: GO:0062025

Members (7):
- CCDC6 (coiled-coil domain containing 6)
- FBXO32 (F-box protein 32)
- KAT2A (lysine acetyltransferase 2A)
- MTOR (mechanistic target of rapamycin kinase)
- SET (SET nuclear proto-oncogene)
- STYX (serine/threonine/tyrosine interacting protein)
- TTC36 (tetratricopeptide repeat domain 36)
